Gene set: Translation initiation complex formation
Species: Homo sapiens
Database: Harmonizome dataset Reactome Pathways 2024
Link: https://reactome.org/PathwayBrowser/#/R-HSA-72649
Set type: pathway
Association: protein-pathway associations from curated pathways
Measurement: association by literature curation

Genes (59):
EIF1AX EIF2S1 EIF2S2 EIF2S3 EIF3A EIF3B EIF3C EIF3D EIF3E EIF3F EIF3G EIF3H EIF3I EIF3J EIF3K EIF3L EIF3M EIF4A1 EIF4A2 EIF4B EIF4E EIF4G1 EIF4H FAU PABPC1
RPS10 RPS11 RPS12 RPS13 RPS14 RPS15 RPS15A RPS16 RPS17 RPS18 RPS19 RPS2 RPS20 RPS21 RPS23 RPS24 RPS25 RPS26 RPS27 RPS27A RPS27L RPS28 RPS29 RPS3 RPS3A
RPS4X RPS4Y1 RPS4Y2 RPS5 RPS6 RPS7 RPS8 RPS9 RPSA
